nicotinate transmembrane transporter activity
Arabidopsis thaliana, Gene Ontology annotations

Enables the transfer of nicotinate from one side of a membrane to the other.

Identifier: GO:0090416
Parent terms: is a monocarboxylic acid transmembrane transporter activity
Aspect: molecular function
Evidence codes: IDA direct assay

Genes annotated directly (1):
- NiaP (Major facilitator superfamily protein): enables, IDA PMID:21953179
